Organism: Drosophila melanogaster
Source: GTRD 18.06
Method: at least one ChIP-seq meta-cluster of the factor in the promoter, -1000 to +100 bp from the transcription start site

Bound genes (198):
dve Fdh Pex19 DAAM Hacd1 Ero1L Prp16 CG5708 Rel CG14879 CG30091 Naxe Ipp Echs1 Tsp3A Adck5 Rho1 atl FoxK CG9663 Hers CR43158 kay RpL24-like CG3356
CG8814 Mrp5 Serinc lncRNA:CR44760 Proc-R vvl coro mtgo CG3847 asRNA:CR44982 Pdk lncRNA:CR33987 CG42671 Vsx1 FBgn0264816 cype Lrpprc2 nudC olf413 FBgn0030294 cad FBgn0264751 CG4596 RpL23A lncRNA:CR45433
MEP-1 Alh Cmpk Lim3 Srrm1 raskol MKP-4 CG6470 Fatp3 Naa20A ncd yki dsx milt red fax Cortactin Spc25 Pax asRNA:CR11538 CG10098 Hsp68 Cbl Tie mRpS26
CG45218 pbl ACXD CG9018 Vha100-2 E(spl)m6-BFM CG6044 Alp12 Cka Trpm CG5276 FBgn0036999 Ip6k ASPP so CG13698 Mst85C Sfxn1-3 Tis11 FBgn0028336 FBgn0001981 CG8414 CG8312 CG11367 sdt
NaCP60E CAP CG10283 asRNA:CR44429 Pdk1 CG11655 Vsx2 snoRNA:Psi18S-301 jing Wsck Tsp29Fb ND-ASHI Pfdn5 lncRNA:CR46075 lncRNA:CR13130 mir-277 Pp2B-14D CG1354 caup DEF8 pxb Dhit AMPKalpha grnd CG4161
Wdr37 Manf Fem-1 LeuRS-m LpR2 Acsx4 CG15423 CG14450 bib asRNA:CR44367 mir-4977 sea Dip-B SMC1 gce Tm1 lncRNA:CR45400 asRNA:CR44169 ArgRS-m Dhc64C CG42335 RpL41 Atxn7 Vha55 THADA
Ncoa6 fzr Gpat4 asRNA:CR45175 mfrn CG10337 bbx Snx3 CG17816 cora Gp93 bocks Tim17b2 CG10512 lncRNA:CR43314 CG15422 CysRS CG3277 PAPLA1 COX7AL2 ss CG4199 fs(1)N CG8281 Bx
CycB3 CG12236 AnxB9 Vha14-1 lncRNA:CR44773 tio Ifrd1 wls CG5819 ca wdp lilli CG45002 Atf3 ihog lncRNA:CR44905 lncRNA:CR33963 grsm CG8173 CG11353 NTPase CG5577 ara

Factor: esg (escargot)
